protein-phosphocysteine-glucose phosphotransferase system transporter activity
Escherichia coli K-12, Gene Ontology annotations

Catalysis of the PEP-dependent, phosphoryl transfer-driven transport of substances across a membrane. The transport happens by catalysis of the reaction: protein S-phosphocysteine + glucose(out) = protein cysteine + glucose phosphate(in). This differs from primary and secondary active transport in that the solute is modified during transport.

Identifier: GO:0090564
Parent terms: is a protein-phosphocysteine-sugar phosphotransferase activity
Aspect: molecular function
Evidence codes: IBA biological aspect of ancestor; IDA direct assay; IMP mutant phenotype

Genes annotated directly (2):
- malX (PTS enzyme IIBC component MalX): enables, IBA
- ptsG (glucose-specific PTS enzyme IIBC component): enables, IDA PMID:3029764; IMP PMID:3129430; IBA

Complexes and other annotated entities (1):
- Glucose-specific enzyme II complex: enables, IDA PMID:3129430
